microRNA set: GO0006826 iron ion transport
Species: Mus musculus
Database: miEAA, miRWalk GO mature

microRNAs (6):
- mmu-miR-124-3p
- mmu-miR-15a-5p
- mmu-miR-190a-5p
- mmu-miR-340-5p
- mmu-miR-34b-5p
- mmu-miR-9-5p
